Factor: Ets2 (Ets proto-oncogene 2, transcription factor)
Species: Mus musculus
Database: ChIP-Atlas target genes
Method: ChIP-seq peaks within 1 kb of the transcription start site, averaged over public experiments; at most 1,000 genes are listed

Genes ranked by mean peak score (1000):
Fyco1, Ddx23, Nudt13, Sympk, Foxa3, Nop14, Grk4, Dync1i2, Scrib, Tmem115, Ormdl3, 9430015G10Rik, Pnkd, Aamp, Slc35b4, Zfp189, Mrpl50, Dffa, Kif2c, Clpb, Ap2m1, Rpl27, Med27, Unk, Pprc1,
Josd2, Fastkd1, Eif4a3, Tfeb, Phb1, Cwc22, Tmem43, Chchd4, Phf12, Gfus, Ndufa3, Stau1, Dynlt2a2, Dynlt2a3, Wbp2, Zcwpw2, Azi2, Ncln, Clec16a, Tmem101, Snx27, Tcte3, Chmp4b, Ermardl2, M6pr,
Sharpin, Maf1, Ciao3, Sec61a1, Usp48, Vrk1, Dhx33, Ermardl1, Ermard, Pafah2, Calcoco1, Ift88, Clp1, Ubqln4, Lamtor2, Specc1, Nup153, Rabac1, Gspt1, Psmd7, Cdk9, Snw1, Hsph1, Snx17, Eif2b4,
Ube2j2, Bub3, Cant1, Ccp110, Cnot1, Ifrd2, Banp, Fbxl18, Kbtbd7, Gatb, Capn15, Zim1, Chchd6, Mrps25, Atp5po, Sirt2, Nfkbib, Tmtc3, Cep290, Vps41, Smim11, Zcchc8, Zranb3, R3hdm1, Erdr1x,
Naa38, Cyb5d1, Vcpip1, Tpr, Odr4, Zfp637, Mmachc, Ccdc163, Wnk1, Pemt, BC003965, Dmac1, Desi2, Kif13b, Ctu1, Rpp30, Commd9, Smug1, Pierce2, Ccpg1, Cops7a, Nedd8, Gmpr2, Trp53rkb, Btrc,
Ptprf, Nprl2, Cyb561d2, Srp19, Zfyve1, Pnpla6, Clcn7, Exoc7, Morf4l1, Prcc, Spink10, Fbxo38, Polrmt, Prpf4, Cdc26, Max, Cops8, Bicd2, Snrpc, Rab5c, Utp11, Mrpl44, Cox7c, Rbsn, Map1lc3b,
Stk25, Appl2, Zfc3h1, Thap2, Mrpl12, Nudcd1, Eny2, Farsa, Prmt6, Skic3, Arsk, Rps3, Cpap, Pa2g4, Gtf2h3, Eif2b1, Ccdc90b, Ca11, Kat2a, Sf3b2, Zfp933, Prim1, Edem2, Srprb, Sdhaf3,
Dus1l, Zfp94, Pacc1, Pdia5, Zfp317, Slc27a4, Rbl2, Ppp6c, Ttc13, Clint1, Arv1, Pcm1, Fbxo46, Fam193a, Dnttip2, Gmppa, Fbxw2, Zbtb17, Krr1, Abcf2, Wdr70, Ccdc150, Slc25a19, Acp2, Vps50,
Txnl4b, Gtpbp2, Dhx38, Mrpl19, Lrwd1, Alkbh4, Edem3, Gpr108, Cnih4, C87436, Mff, Xpot, Aplf, Tmem147, Crebl2, Fbf1, Ndufv1, Tmed9, Wdr45b, Unc50, Coa5, Smarcal1, Bet1, Rpl9, Lias,
Serbp1, Lrrc51, Timm13, Sec23ip, Rpl34-ps1, Rpl34, Psmd11, Srsf2, Mfsd11, Trmt1l, Swt1, Ube3c, Cep128, Rps20, Pgs1, Zfp566, Espl1, Pigu, Slx1b, Dcps, Bola2, Ap2s1, Adipor2, Ints9, Hmbox1,
Zfp46, Psmc4, Phactr4, Med6, Mrps23, R3hcc1l, Ncbp2, Ncbp2as2, N4bp2l2, Dpm2, Atp13a2, Znfx1, Invs, Erp44, Zfyve19, Dnajc17, Ric8b, Bod1, Trmt10b, Dcp1a, Ccdc126, St3gal2, Togaram1, Klhl28, Psmd3,
Ppip5k2, Gin1, Rpgrip1l, Fto, Cpsf1, Thoc6, Hcfc1r1, Tfpt, Prpf31, Tsnaxip1, Ranbp10, Mitf, Sfi1, Psmd4, Rangap1, Ncoa3, Gid4, Xrra1, Spcs2, Arpp19, Timm21, Fbxo15, Mrpl42, Prdm15, Mrpl21,
Ighmbp2, Eif2s2, Slc38a9, Zfp661, Rps3a1, Haus1, Ppih, Dtx2, Zfp90, Prpf19, Lcorl, 9130401M01Rik, Mrps22, Mterf1a, Zfp384, Rad18, Nfxl1, Lmnb2, Lrrc45, Cenpx, Tsc2, Rubcn, Nthl1, Calr3, 1700030K09Rik,
Secisbp2, Zfp369, Scaf1, Zc3h11a, Zbed6, Etfdh, 4930579G24Rik, Rps19bp1, Zfp180, Ctnnbl1, Gpank1, Enkd1, Csnk2b, 4933405L10Rik, Lemd2, Cbr4, Psmd12, Ccdc22, 1110004F10Rik, Mars1, Htra2, Phf13, Ccdc174, Tfip11, Pank4,
Tex30, Skic2, Nelfe, Ahdc1, Iqgap3, Tmem245, Syt3, Rpl6, Tmem33, Palb2, Dctn5, Fdps, Rpl15, Nkiras1, Ube4a, Sec11c, Mettl25, Ccdc59, Nutf2, Snapin, Ipo13, Opa1, Haus6, Knstrn, Atp5f1e,
Ddx46, Mrpl20, Zfp949, Usp31, Trak2, Caap1, Lrrc59, Ipo7, Serpini1, Pdcd10, Zfp60, Ttc41, Hsp90b1, Ess2, Csrnp2, Wdr59, Ssr2, Rexo2, Dpm3, Ing4, Taco1, Aph1a, Bub1b, Cfdp1, Stx16,
Chchd3, Coa3, Cntd1, Cnot4, Eloc, Zmat5, Zdhhc14, Uqcr10, Kif3b, Nxt1, Itpr1, 2210016L21Rik, Tmem127, Ciao1, Ubl7, Srfbp1, Wrap73, Ushbp1, Strn, Babam1, Zfp729a, Wdr75, Fem1a, Psmb2, Trub1,
Ppil2, Ddx47, Ppcdc, Dnajc11, Mterf1b, Dnm1l, Tomm22, Supt4a, Lztr1, Cox7a2, Rptor, Cc2d1a, Brme1, Zfp24, Polr1b, B3galnt2, Cdk5, Uchl5, Ro60, Exoc2, Rab1a, Klhdc4, Elp6, Yipf2, Timm29,
Sertad3, Kbtbd6, Thyn1, Acad8, Slc37a3, Zfp738, Bms1, Exoc6b, Rps26, Tmem11, Ksr1, Ube2n, Zfp691, Slc25a27, Cyp39a1, Coq9, Ciapin1, Utp15, Ankra2, Sap130, Acbd5, Gtpbp8, Sfxn5, Tomm7, Pibf1,
Pde6d, Dis3, Cops7b, Hsbp1, Clpp, Emc7, Clptm1l, Ubxn4, Mrpl24, Cbx1, Acly, Fam149b, Ecd, Dync2li1, Tnfaip1, Ndc1, Ift20, Wdr27, 1600012H06Rik, Lsm5, Tmem94, Mob2, Uspl1, Zfp420, Usp35,
Kctd21, Adrm1, Stoml2, Ifrd1, Ablim2, Fcsk, Exosc4, Washc4, Adck1, Rpia, Alg14, Ahcyl1, Tatdn3, Nsl1, Nkiras2, Dffb, Cmas, Cep104, Crk, Creld2, Alg12, Igsf9, Psmc3, Ttc14, Mrpl39,
Wrnip1, Ttbk2, Cherp, Slc38a7, Gemin6, Smim30, Myl6b, Nme1, Fam185a, Ccdc146, Ctdp1, Xtbd1, Arhgap44, Zscan22, Klhl20, Qtrt2, Nmt1, Ccdc191, Ap1g1, Vps25, Rsbn1, Ate1, Ap5s1, Dhx30, Dgat1,
Napb, Kbtbd8, Epn1, Lrrc47, Ctf1, Psma2, Mrpl32, Kpna3, Tmem39a, Tssk6, Ndufa13, Tmbim4, Rcc1l, Ddx18, C1qbp, Adat1, Nop10, Pank3, Trpc4ap, Shprh, Fbxo48, Men1, Med17, Polq, Kctd5,
Rab30, Thrap3, Sel1l, Wasf1, Cdc40, Wdr46, Pfdn6, Rab29, Rab1b, Ubr4, Zfp14, Zcchc4, Synj2bp, S2bpcox16, Dhx8, Spc25, Scrn3, Cirsr, Ap4e1, Fbxo9, Cilk1, Sphk2, Rpl18, Trmt44, Mrpl34,
Abhd8, Jtb, Ints1, Rae1, Ppp2r5b, Ciao2a, Nicn1, Ino80e, Hirip3, Ccdc77, Usp5, Mrpl1, Iftap, Cdca3, Snrpe, Plekha1, Ppme1, C2cd3, Nsun5, Kat7, Ttc1, Snrnp27, Rfx1, Hacd2, Mon1a,
Timm10, Naa35, Hikeshi, Tcof1, Ippk, Ppil4, Sf3b5, Naa60, Hscb, Chek2, Eftud2, Dnaaf19, Trmt10a, Mttp, Terf2, Polr2c, Zc3h10, Ndufa9, Dync1h1, Wapl, Rgl2, Dnajc12, Sugp1, Mau2, Rfc4,
Mrps33, Ccz1, Prkcsh, Odad3, Rida, Pop1, Rbm34, Tsnax, Matcap2, Snf8, Ccdc57, Zfp112, Ubac1, Katnal1, Castor2, Tmem208, Psmg3, Fbxl9, Vipas39, Ahsa1, Phf23, Lamtor3, Snrpb2, Gpt2, Ankle2,
Eml6, Ssbp1, Afg1l, Zfp354c, Rbbp9, Nip7, Mettl23, Cog8, Tmem203, Ndor1, Psmb6, Emsy, Api5, Bcl2l12, Ift46, Zfp748, Thumpd3, Suco, Vti1b, Kansl1, Wdpcp, Nup214, Mdh1, Zfp940, 4833439L19Rik,
Gba1, Txlng, Smn1, Sf3a3, Dimt1, Zfp451, Tatdn1, Ndufb9, Sirt4, Cenpt, Ark2n, Trap1, Rer1, Morn1, Haspin, Abl1, Cdk19, Zc3h18, Ero1b, Dym, Cdca8, Airim, Tubd1, Rps6kb1, Tbrg4,
Ndufa10, Rpp40, Rbm38, Med24, Acadvl, Cdk5rap2, Hexim1, Slc38a12, Nat9, Utp23, Phb2, Emg1, Cfap410, Traf7, Polr2j, Timm23, Parg, Armc1, Rnf10, Dennd1a, Zscan25, Dcaf1, Lsm10, Tmco1, Osbpl11,
Prkn, Pacrg, Arl8b, Mtg1, Pgm2l1, Thoc5, Nars1, Ercc6l2, Trp53rka, Nup35, Rnaseh2c, Tor1a, Atg16l1, Ptcd2, Mrps27, Slc9d1, Dcun1d2, Tfb2m, Slc39a13, Cnst, Snrnp200, 1810024B03Rik, Rlig1, Rdh14, Vps45,
Pex12, Grk5, Ddost, Rnmt, Mims1, Abraxas2, Scnm1, Lysmd1, Atp6v0b, Erlec1, Asb3, Zfp87, Tmem222, Mrps18c, Helq, Zfp607b, Abi1, Mapkapk5, Smu1, Pdcd7, Arfgap1, Wdr73, Lta4h, Tmem160, Usp30,
Tsg101, Zzef1, Cyb5d2, Agap1, Poglut2, Bivm, Aaas, Eif3c, Rmnd1, Dcph1, Txndc9, Eif5b, Cct4, Ttc4, Map2k6, Gins3, Sirt7, Pnisr, Slx4ip, Mkks, Trappc3, Supt5, Dstyk, Pold3, Smndc1,
Ndrg3, Tpgs2, AW554918, Birc5, Ppp4r3b, Tial1, Psmd6, Rab5if, Naca, Gle1, Bckdk, Snx16, Cog2, Rbm6, Lcmt1, Kmt2b, Xpnpep3, St13, Dguok, Pmpca, Entr1, Sh3bgrl2, Tmem161a, Tab1, Cxxc1,
Mul1, Itsn1, Cryzl1, Polr3a, Dph2, Ciao2b, Spef1, Ybey, Rad1, Mcm3ap, Brix1, U2af1l4, Psenen, Med23, Atp5mc1, Klhl24, Cradd, Polk, Cert1, Bloc1s5, Wdr36, Smpd3, Marchf5, Fcf1, Cpeb3,
Arel1, Os9, Nvl, Gtpbp4, Gpam, Cldn12, Rraga, Psma6, Med20, Gm20517, Eif3g, Bysl, Rps17, Cct8, Tmem198b, Dnajc14, Tbcd, Ralbp1, Rpl29, Naxd, Mtif2, Taf3, Letm1, Gtf2f2, Dnajc19,
Dazap1, Zfp354a, Vps35l, Zfp277, Rrm1, Dock4, Ndufs3, Kbtbd4, Noc2l, Trmt61a, Tonsl, Tbc1d2b, Vps4b, Tmed2, Atp5mj, Gtf2h4, Zfp93, Rnf185, Galk2, Cops2, Mtres1, Hace1, Zfp606, Rps21, Micos10,
Hjurp, A730008H23Rik, Cacybp, Zbtb40, Ubr2, Ahcy, Ppp1r35, Zfp28, Wdr53, Tln1, Rad51, Fbxo45, Creb3, Zfp457, Dctn2, Cpox, Gfm1, Zik1, Zfp513, Atg101, Ufsp2, Cfap96, Zfp598, Mrpl30, Mitd1,
Mettl8, Dcaf17, N4bp1, Tfap4, Taf7, Snip1, Dnali1, Phf7, Bap1, Setmar, Zfp148, Rbm45, Med4, Bdp1, Ccnt1, Aars2, Zfp868, Med15, Nek4, Taf6, Cnpy4, Ythdf2, Eri3, Slc38a10, Pex3,
Gtse1, Adat2, Rnf20, Mrpl52, Exosc6, Gsk3a, Fgfr1, Bbs10, Abcc5, Gtf2b, Fam168a, Tti1, Rprd1b, Nop16, Higd2a, Zfp2, Zfp418, Ep400, Ndufab1, Pomp, Trappc10, Drg2, Arpc5l, Rab18, Strap
